L-threonine transmembrane transporter activity
Xenopus tropicalis, Gene Ontology annotations

Enables the transfer of L-threonine from one side of a membrane to the other. L-threonine is (2R*,3S*)-2-amino-3-hydroxybutanoic acid.

Identifier: GO:0015195
Parent terms: is a neutral L-amino acid transmembrane transporter activity; is a L-amino acid transmembrane transporter activity
Aspect: molecular function
Evidence codes: IBA biological aspect of ancestor

Genes annotated directly (1):
- slc1a4 (solute carrier family 1 (glutamate/neutral amino acid transporter), member 4): enables, IBA
